# abomasum

Organism: Homo sapiens
Source: Harmonizome dataset TISSUES Text-mining Tissue Protein Expression Evidence Scores
Set type: tissue
Association: protein-tissue associations from automated text-mining of biomedical literature
Measurement: association by text-mining

The fourth compartment of the ruminant stomach that follows the omasum and has a true digestive function. (BRENDA Tissue and Enzyme Source Ontology, BTO_0000024)

Genes (865):
GAST, ATP4A, ATP12A, CBLIF, HRH2, SST, DNAH8, HDC, TFF2, MUC5B, CCKBR, GHRL, CSN1S1, PGC, CHGA, CCK, MUC6, GRP, PTGS2, SOD2, TFF1, PGA4, PGA3, RGMA, MPO,
GCG, CD79A, CALCA, CAT, CTSE, MUC2, GKN1, CDX2, IL1B, PTGS1, INS, CXCL8, GKN2, CCKAR, ODC1, ADH7, A4GNT, PPY, TP53, CSN3, PCNA, ATP11A, TNF, KCNE2, EZR,
GPX5, GPX4, SLC18A2, GPX1, MALT1, TFF3, CDH1, HSPA4, VIP, MLN, ALB, LEP, RUNX3, ELP1, KCNQ1, MUC1, BCL10, EGFR, TG, PYY, CD4, BIRC3, PTGDS, EPGN, NTS,
SHH, MEN1, TAC1, CDKN2A, AMY2A, TRH, ALDH3A1, LGALS7, CLDN18, CASP3, ALPG, ALPL, ALPP, BAX, NPS, TPO, CA2, TRPV1, AQP4, ATP4B, MGAM, CAPN9, PLA2G1B, LGALS14, SLC26A7,
PPP1R17, NOS1, ITLN2, CTSD, RAB25, NOS3, BHLHA15, KRT7, EDN1, MMP7, GHSR, CALM1, GIP, CALM3, CALM2, MUC13, MBOAT4, BIRC5, OR6C1, AREG, ACP3, PTGIR, HBEGF, KRT20, GSTA3,
NOS2, CCND1, GSTA4, GSTA2, ACTG1, GALNT18, LYZ, GSTA1, CDX1, TCN1, GSR, LGR5, MET, TMEM68, A4GALT, CYP2C19, DECR1, GOT2, MLH1, SSTR2, GML, TLR4, ACTB, RAB11A, IL1RN,
IQGAP2, ZNF559, GAL, MED15, ABO, HRH1, HSPD1, NLE1, RAB11B, FOS, PNLIP, GOT1, ICAM1, SPINK1, IL10, TRIM50, VEGFA, DNTT, POMC, GALNT5, ADCYAP1, STK36, TPRA1, NUCB2, HIP1R,
GJB1, FGF2, VSIG1, MUC3A, NOD1, GAD2, CASR, MAST2, COPS7A, HADHA, SHC2, PPARG, TGFB1, ENO2, FOXL1, TERT, MUC4, CAPN8, GH1, SRC, JUN, SYP, LTF, CTSW, HRH3,
AHSA1, GGT1, F2RL1, PCYOX1L, KCNE3, CHIA, FOXP3, AKT1, HPGD, UBQLN3, AICDA, RDX, LALBA, IGF1, IL6, PCLAF, DAPK1, ALOX5, IAPP, RPL6, ADM, FPR3, RAB43, BCL2, LEPR,
LAP3, STAT3, CHPF, HLA-DRB1, IL4, TXN, LCT, CD44, HSF1, NAGK, MAP3K7, ERBB2, ZIK1, NPY, GLI1, HMOX1, CBS, SCG5, MSN, MMP2, IL17A, DCLK1, AQP3, KIF27, HRAS,
TLR2, HP, PTEN, LGALS2, LOX, TSPO, CTSS, CLDN4, HPR, PTGER4, DLK1, ECE1, CLDN3, ZNF177, SLC5A5, PIGZ, NPBWR1, SSTR3, IQGAP1, CSN2, ADCY2, CLIC5, CLPS, STX3, CHGB,
FASLG, SLC12A6, GAPDH, GPA33, PTCH1, EXOSC9, MUC17, MGAT5, MMP9, ARHGEF12, SFTPD, GUSB, MIR185, NPW, ZBTB8A, SP1, SLC4A2, MKI67, DZIP1, ALDH2, CASP8, PTPN11, SCD, DZIP1L, ZNF141,
PGF, GLB1, KIF7, CDKN1B, CCL3, OR1G1, PLAAT1, NSF, MADCAM1, KNG1, CGB7, TOX, DEFB104B, CGB5, GOSR1, TCN2, B3GNT4, EPHX3, ADAM20, NOX1, PNOC, FGF7, HIF1A, SRPX2, DUOX2,
CGB3, CGB8, HNMT, ISX, GLS2, VAMP2, ASAP3, ZDHHC14, PIGR, IGHM, IFITM1, FHIT, HLA-DQA2, EDNRA, SEMA6D, SELL, CMA1, CA9, EZH2, BCL2L1, CD34, SLC16A1, HLA-DQA1, SLC12A7, IHH,
SLC39A11, DNAJC19, HSP90AA1, SLC9A4, NT5E, TLR5, ACE, ARF3, DISP2, HSPA14, DMBT1, RAB11FIP3, MUC20, OLFM4, DEFB4A, AIRE, NOXO1, DNMT1, CARD17P, ZSCAN26, TLR9, FANCI, SCTR, PTPN3, ACO2,
EGR1, GPR39, ADRA2B, HSPA1A, SMO, LGALS3BP, RNF126, ADH4, IL1A, GUCY2C, SSTR1, NPR1, GSTP1, ASB1, SSR4, NFKBIA, DDC, HTR3A, ASIC3, IFNA1, RAB2A, PHYH, SAPCD2, XKR4, CDH17,
LINC00207, CA3, F2R, CHFR, MCOLN1, GALR1, NXPH4, MIP, SERPINB2, KCNE1, CD68, KRAS, KEAP1, MGP, SLC16A13, SYT3, NDUFA8, CRH, PLAU, IKZF3, HHIP, EPN3, ADH1A, SELP, EXTL3,
ELANE, RAB11FIP2, CXCL5, TDRD5, TCEAL7, TACR2, ZNF664, CD5, PTH, KCNJ10, DISP3, LIMS1, SLC60A2, MIF, RAP2B, RAB1B, TRPM5, NIPSNAP3B, SAR1A, AQP8, GLS, MSH2, UBXN1, HSPA5, FAF1,
MLF1, TIMP1, SSR3, OCLN, RNASEH2A, DAP, CCL20, ALDH3B2, KRT8, CASP9, VEGFC, CD19, APLNR, PGLS, CHRM3, ANAPC1, CARD8, DNMBP, TRIP4, KCNJ15, INSRR, IGHE, ITGAM, EDN3, IGHA1,
IGHA2, RPS28, IL2, SGPL1, NLRX1, TXNDC5, CHIT1, MDM2, VGF, FPR2, RAB3D, NFKB1, CRP, XAB2, MRPL39, OGDH, AKAP1, KLK1, TGFBR1, MIRLET7D, MMP1, B4GALNT3, RILP, RPRM, GPRC6A,
TNS1, GNAT3, SLC6A7, NAA50, CDKN1A, GPX3, CLIC6, GREM1, MUC15, TGFBR2, TBX21, FOXQ1, TRAPPC4, PLA2G4A, TP53I3, MIB1, PIGH, MCM2, DCK, CBL, STC1, TJP1, TF, OR5K1, DUOX1,
SOX2, ADA, OCM2, PDE4A, HCRT, NQO1, NELFCD, CLEC2B, SLC7A5P2, TINF2, UCN, CDK2, OCM, POT1, PIRT, CCND3, CD59, DISP1, ADGRB1, TIMP2, UBASH3A, CLEC3A, NEUROG3, NNT, NKX6-3,
PEX3, ADH5, ETFB, QTRT1, BBS2, ERCC5, RESP18, FBRS, NMB, PRKCG, SYT5, PRB2, SNED1, NMU, ERG, NOP56, ZKSCAN1, THTPA, PIGG, EPHB1, TAS1R3, PCSK9, RUNX1T1, NOCT, AKTIP,
PAX4, SETD7, FEN1, STAG2, PKLR, PBX1, KLHL17, LGTN, MMP15, EFNB1, ZNF79, TMPRSS15, SLC5A8, ZNF23, GGCT, XPA, SPTLC2, HOXB8, PKM, PRPS2, ST6GALNAC1, EPHB2, DPYS, STXBP3, DUOXA1,
EPHB3, STX12, PRPS1, NPY1R, TP53AIP1, SNAP23, CNTN1, IGKV1-17, CTNNBL1, MYO5B, ADAM21, AQP6, IRF6, CAMTA1, NFKBIB, SLPI, EFL1, KRT40, DNAJC5, REXO1L1P, USP30, PDCD2, MANEAL, RAB11FIP1, OXR1,
USP9X, TES, CELF4, STARD3, MYLK, KCMF1, KCNE5, TWSG1, REG4, CXCR4, AP2B1, APOH, CNDP2, AQP5, SLC12A1, EPN1, PTPRZ1, MIR191, TCAP, CTH, GNA15, HSPG2, CLTA, ATP8B1, GNA11,
EHD2, QRSL1, PTPRB, SSR2, PEX10, GLP1R, SSBP1, FAIM2, WWTR1, LASP1, KCNJ2, HAMP, PASK, PELO, CTSZ, SYNPO, PSCA, CTSC, STX7, AQP12A, SERINC5, BBX, PGAP3, DHH, LGALS7B,
MT2A, GALE, PTPRA, ACTA1, B3GALNT1, SLC26A9, CLPP, DBN1, DPP7, SLC4A9, ENPP3, STX5, ENPP1, SLC43A2, FUT1, IL17RC, SLC15A1, MIR96, LIM2, CEACAM5, ARAP2, RRM2, MMEL1, SRF, ERP44,
AMPD2, GIT1, EMP1, TGM4, ESYT1, ITGB7, ROBO1, SERPINA1, COL18A1, CXCL3, LATS2, SEMA4B, POLG2, FCGBP, ADH1B, GPX2, GADD45G, NMS, EDC3, MCM8, NONO, GPR35, KLK7, IFT122, PPIB,
HMOX2, USF2, GCOM1, LMX1B, AFP, NUF2, DNM3, SAMD11, XYLT2, ZEB2, SGK1, XPC, SLC2A1, TUBE1, CUBN, PTGDR, TREM1, MN1, SUMF1, PSMB1, PMP22, KCNG1, MAGEE1, H3-7, TRPA1,
GNPTG, H3-3B, H3-3A, SCX, CCR4, POMP, SPTLC1, CD8B, SERPINH1, CBX3, SPTA1, DSTN, PTGES, TNC, CYBA, GPD1L, SI, MEF2C, SLC9A5, CPA6, CEL, PDYN, FUT2, CYLD, SEMA6A,
PIR, CYP3A7, ZFP36L1, GFER, RAET1E, CA5A, DEFA5, LAMB2, ITPR2, HSPA8, VAMP1, VIPR1, NAB2, MSX2, SCG2, PTHLH, PTGES3, MIR100, SLC38A1, DGUOK, TGM1, NME1-NME2, EIF4E, EEF2K, BRS3,
CA1, SRM, SLC67A1, GCH1, CD109, PTPRN, SORBS2, TICAM2, CLEC10A, TMEM245, CRIM1, GAA, FABP9, ACVR2A, RBBP9, INSL5, AQP7, CPB1, HAL, PTGES2, FAU, LAMC2, FCRL3, JUND, TLE1,
CEBPE, CYP3A4, SLC16A7, H1-5, GYPC, SHF, PTPN22, SUMO1, VNN2, RHOQ, TCF3, STK39, PTOV1, TSKU, ADGRV1, ANGPT1, GSTT2, ETFA, VOPP1, ALLC, LY6E, ADGRE2, CNOT8, CPE, IFIT1,
KLF17, HPGDS, SLC30A5, MIR21, MPIG6B, SCRN1, GSTT2B, NLRP12, EPCAM, NIT1, PER2, PSAT1, AQP2, DUSP1, MIR192
